Organism: Homo sapiens
Source: Probes & Drugs

Targets (4):
- ALDH1A1 (aldehyde dehydrogenase 1 family member A1): biochemical pActivity 5.3
- NPSR1 (neuropeptide S receptor 1): biochemical pActivity 4.9
- TP53 (tumor protein p53): biochemical pActivity 5.35
- TSHR (thyroid stimulating hormone receptor): biochemical pActivity 4.7

Compound: WAY-333165
